abnormal behavioral response to light
Mus musculus, Mouse Genome Informatics, Mammalian Phenotype annotations of single-gene genotypes

unexpected change in the activity of an organism (in terms of movement, outward responses) as a result of a light stimulus, electromagnetic radiation of wavelengths classified as infrared, visible or ultraviolet light

Identifier: MP:0011275
Synonyms: abnormal behavioural response to light
Parent terms: is a abnormal behavior
Child terms with annotated genes: photophobia (4)

Genes whose perturbation gives this phenotype (4):
- Whl (wheels): Whl/Whl<+> PMID:8821757
- Optn (optineurin): Optn<em1Hyua>/Optn<em1Hyua> PMID:33723228
- Pogz (pogo transposable element with ZNF domain): Pogz<em1Tnkw>/Pogz<+> PMID:32103003
- L1cam (L1 cell adhesion molecule): L1cam<tm1(tTA)Msch>/L1cam<+> PMID:26079769

Further genes annotated to more specific terms (4):
Ercc6, Ercc8, Scd1, Shank3
